Disease: cerebellar ataxia-areflexia-pes cavus-optic atrophy-sensorineural hearing loss syndrome
Species: Homo sapiens
Database: GenCC gene-disease validity submissions
Identifier: MONDO:0011038

Genes (1):
- ATP1A3 (ATPase Na+/K+ transporting subunit alpha 3): definitive (autosomal dominant, Ambry Genetics); strong (autosomal dominant, Genomics England PanelApp); strong (autosomal dominant, Labcorp Genetics (formerly Invitae)) PMID:20301294 PMID:24336169; supportive (autosomal dominant, Orphanet) PMID:24468074
